Organism: Homo sapiens
Source: Gene Ontology annotations
Aspect: biological process
Evidence codes: IBA biological aspect of ancestor

Genes annotated directly (1):
- ANKS1B (ankyrin repeat and sterile alpha motif domain containing 1B): involved in, IBA

GO term: regulation of synaptic plasticity by receptor localization to synapse
Any process that modulates synaptic plasticity, the ability of synapses to change as circumstances require, via receptor localization to the synapse, the junction between a nerve fiber of one neuron and another neuron or muscle fiber or glial cell. Processes may include receptor transport to, and/or maintenance at, the synapse.
Identifier: GO:1900383
Synonyms: regulation of synaptic plasticity by receptor localisation to synapse
Parent terms: is a receptor localization to synapse
